Surfactant metabolism
Rattus norvegicus, Reactome, Enrichment Map gene sets

Identifier: 10185501
Note: members projected from human orthologs

Genes (21):
- Ckap4 (cytoskeleton-associated protein 4)
- Lmcd1 (LIM and cysteine-rich domains 1)
- Adra2c (adrenoceptor alpha 2C)
- Zdhhc2 (zDHHC palmitoyltransferase 2)
- Gata6 (GATA binding protein 6)
- P2ry2 (purinergic receptor P2Y2)
- Sftpc (surfactant protein C)
- Adora2b (adenosine A2B receptor)
- Abca3 (ATP binding cassette subfamily A member 3)
- Adra2a (adrenoceptor alpha 2A)
- Ctsh (cathepsin H)
- Slc34a1 (solute carrier family 34 member 1)
- Sftpb (surfactant protein B)
- Adora2a (adenosine A2a receptor)
- Ccdc59 (coiled-coil domain containing 59)
- Adgrf5 (adhesion G protein-coupled receptor F5)
- Napsa (napsin A aspartic peptidase)
- Sftpa1 (surfactant protein A1)
- Ttf1 (transcription termination factor 1)
- Sftpd (surfactant protein D)
- Slc34a2 (solute carrier family 34 member 2)
